Gene list: regulation of epidermis development
Species: Homo sapiens
Database: Harmonizome dataset GO Biological Process Annotations 2015
Description: Any process that modulates the frequency, rate or extent of epidermis development. (Gene Ontology, GO_0045682)
Link: http://amigo.geneontology.org/amigo/term/GO:0045682
Set type: biological process

Genes (55):
- ALOX15B (arachidonate 15-lipoxygenase type B)
- AQP3 (aquaporin 3 (Gill blood group))
- ATOH1 (atonal bHLH transcription factor 1)
- BMP4 (bone morphogenetic protein 4)
- CD109 (CD109 molecule)
- CDH3 (cadherin 3)
- CYP27B1 (cytochrome P450 family 27 subfamily B member 1)
- DLL1 (delta like canonical Notch ligand 1)
- ERRFI1 (ERBB receptor feedback inhibitor 1)
- EZH2 (enhancer of zeste 2 polycomb repressive complex 2 subunit)
- FST (follistatin)
- GAL (galanin and GMAP prepropeptide)
- GDF3 (growth differentiation factor 3)
- GRHL2 (grainyhead like transcription factor 2)
- HES1 (hes family bHLH transcription factor 1)
- HEY2 (hes related family bHLH transcription factor with YRPW motif 2)
- HOXA7 (homeobox A7)
- HPSE (heparanase)
- IL20 (interleukin 20)
- KDF1 (keratinocyte differentiation factor 1)
- KEAP1 (kelch like ECH associated protein 1)
- KRT17 (keratin 17)
- KRT36 (keratin 36)
- KRT84 (keratin 84)
- MACROH2A1 (macroH2A.1 histone)
- MACROH2A2 (macroH2A.2 histone)
- MAFF (MAF bZIP transcription factor F)
- MAFG (MAF bZIP transcription factor G)
- MED1 (mediator complex subunit 1)
- MSX2 (msh homeobox 2)
- NAB1 (NGFI-A binding protein 1)
- NAB2 (NGFI-A binding protein 2)
- NCOA3 (nuclear receptor coactivator 3)
- NGFR (nerve growth factor receptor)
- NOTCH1 (notch receptor 1)
- PPARD (peroxisome proliferator activated receptor delta)
- PRKCH (protein kinase C eta)
- REG3A (regenerating family member 3 alpha)
- REG3G (regenerating family member 3 gamma)
- ROCK1 (Rho associated coiled-coil containing protein kinase 1)
- ROCK2 (Rho associated coiled-coil containing protein kinase 2)
- SFN (stratifin)
- SFRP4 (secreted frizzled related protein 4)
- SMAD4 (SMAD family member 4)
- SMO (smoothened, frizzled class receptor)
- SRSF6 (serine and arginine rich splicing factor 6)
- TFAP2C (transcription factor AP-2 gamma)
- TGFB2 (transforming growth factor beta 2)
- TMEM79 (transmembrane protein 79)
- TNF (tumor necrosis factor)
- TP63 (tumor protein p63)
- TRADD (TNFRSF1A associated via death domain)
- TRIM16 (tripartite motif containing 16)
- VDR (vitamin D receptor)
- WNT10B (Wnt family member 10B)
